Organism: Mus musculus
Source: Alliance of Genome Resources curated wild-type expression
Aspect: anatomical structure

Genes expressed here (6):
- Eps8 (EGFR pathway substrate 8): (TS22, RNA in situ) PMID:7566980
- Magel2 (MAGE family member L2): (TS22, RNA in situ) PMID:27436578
- Memo1 (mediator of cell motility 1): (TS23, knock-in reporter) PMID:26746790
- Nr2c1 (nuclear receptor subfamily 2, group C, member 1): (TS25, immunohistochemistry) PMID:26712358
- Phf21a (PHD finger protein 21A): (TS25, RNA in situ) PMID:22770980
- Sp7 (Sp7 transcription factor 7): (TS22, RNA in situ) PMID:26969076; (TS21, RNA in situ) PMID:26969076; 1 more

Further genes annotated to more specific terms (55):
- Ano1 (anoctamin 1, calcium activated chloride channel)
- Ano10 (anoctamin 10)
- Ano3 (anoctamin 3)
- Ano6 (anoctamin 6)
- Ano8 (anoctamin 8)
- Bglap
- Bglap2
- Bmp6
- Bpifa1 (BPI fold containing family A, member 1)
- Ccn2 (cellular communication network factor 2)
- Col1a1 (collagen, type I, alpha 1)
- Dkk1 (dickkopf WNT signaling pathway inhibitor 1)
- Dlx5 (distal-less homeobox 5)
- Eif2b1 (eukaryotic translation initiation factor 2B, subunit alpha)
- Enpp2 (ectonucleotide pyrophosphatase/phosphodiesterase 2)
- Esr1 (estrogen receptor 1 (alpha))
- Fgfr1 (fibroblast growth factor receptor 1)
- Fgfr2 (fibroblast growth factor receptor 2)
- Frzb (frizzled-related protein)
- Gpx2 (glutathione peroxidase 2)
- Grb2 (growth factor receptor bound protein 2)
- Hdac5 (histone deacetylase 5)
- Kif26a (kinesin family member 26A)
- Matn4 (matrilin 4)
- Mmp13 (matrix metallopeptidase 13)
- Neo1 (neogenin)
- Omp (olfactory marker protein)
- Osr2 (odd-skipped related 2)
- Pax6 (paired box 6)
- Pgap2 (post-GPI attachment to proteins 2)
- Pthlh (parathyroid hormone-like peptide)
- Rspo1 (R-spondin 1)
- Rspo2 (R-spondin 2)
- Rspo3 (R-spondin 3)
- Rspo4 (R-spondin 4)
- Runx2 (runt related transcription factor 2)
- Serpine2 (serine (or cysteine) peptidase inhibitor, clade E, member 2)
- Shox2 (SHOX homeobox 2)
- Skil (SKI-like proto-oncogene)
- Slc24a1 (solute carrier family 24 (sodium/potassium/calcium exchanger), member 1)
- Slc24a2 (solute carrier family 24 (sodium/potassium/calcium exchanger), member 2)
- Slc24a3 (solute carrier family 24 (sodium/potassium/calcium exchanger), member 3)
- Slc8a1 (solute carrier family 8 (sodium/calcium exchanger), member 1)
- Slc8a2 (solute carrier family 8 (sodium/calcium exchanger), member 2)
- Slc8a3 (solute carrier family 8 (sodium/calcium exchanger), member 3)
- Sox10 (SRY (sex determining region Y)-box 10)
- Sts (steroid sulfatase)
- Tcf7 (transcription factor 7, T cell specific)
- Tgfb1 (transforming growth factor, beta 1)
- Tgfb2 (transforming growth factor, beta 2)
- Tgfb3 (transforming growth factor, beta 3)
- Thbd (thrombomodulin)
- Tnc (tenascin C)
- Unc5c (unc-5 netrin receptor C)
- Zfp445 (zinc finger protein 445)

Structure: viscerocranium bone
Identifier: EMAPA:35924
Parent terms: is a head bone; part of viscerocranium
Child terms with annotated genes: temporal bone squamous part (10); ethmoid bone (13); facial bone (13); nasal bone (23); palatine bone (1); vomer bone (7)
